Relations of Saccharomyces cerevisiae CNN1 in curated interaction databases, through Pathway Commons

CNN1 interacts with CCR4 (BioGRID) [PMID 29158339]; DSN1 (BioGRID) [PMID 21107429, 22885327, 25213378]; MHF1 (BioGRID) [PMID 22561346]; MHF2 (BioGRID) [PMID 22561346]; NDC80 (BioGRID) [PMID 22561346]; NUF2 (IntAct/BioGRID) [PMID 22561346, 23334295]; SPC24 (IntAct/BioGRID) [PMID 9520439, 17634282, 22561345, 22561346, 23334295, 25716979]; SPC25 (IntAct/BioGRID) [PMID 17634282, 22561345, 22561346, 23334295, 25716979].